ZNF20 (Homo sapiens): relations recorded in curated interaction databases

ZNF20 interacts with ACTA1 (IntAct) [PMID 32814053]; AHSP (IntAct/BioGRID) [PMID 32296183]; AIRIM (IntAct/BioGRID) [PMID 32296183]; ATP1A3 (IntAct) [PMID 32814053]; CARD9 (IntAct/BioGRID) [PMID 32296183]; CCDC102B (IntAct/BioGRID) [PMID 25416956, 32296183]; CCDC136 (IntAct/BioGRID) [PMID 25416956]; CCNDBP1 (IntAct/BioGRID) [PMID 25416956, 32296183]; CEP70 (IntAct/BioGRID) [PMID 32296183]; CRACR2A (IntAct/BioGRID) [PMID 32296183]; DMWD (IntAct) [PMID 32814053]; FSD2 (IntAct/BioGRID) [PMID 25416956]; GEM (IntAct/BioGRID) [PMID 32296183]; GFAP (IntAct) [PMID 32814053]; GOLGA6L9 (IntAct/BioGRID) [PMID 32296183]; GPSM3 (IntAct/BioGRID) [PMID 32296183]; HAP1 (IntAct/BioGRID/HPRD) [PMID 16169070]; HEMGN (IntAct) [PMID 22712502]; JPH3 (IntAct) [PMID 32814053]; KIFC3 (IntAct/BioGRID) [PMID 25416956, 32296183]; KRT31 (IntAct/BioGRID) [PMID 25416956]; KRT38 (IntAct/BioGRID) [PMID 25416956]; KRT40 (IntAct/BioGRID) [PMID 25416956]; KRTAP10-3 (BioGRID) [PMID 25416956]; KRTAP10-5 (IntAct/BioGRID) [PMID 25416956].
ZNF20 interacts with KRTAP10-7 (IntAct/BioGRID) [PMID 25416956]; KRTAP10-8 (IntAct/BioGRID) [PMID 25416956, 32296183]; KRTAP10-9 (IntAct/BioGRID) [PMID 25416956]; KRTAP12-3 (IntAct/BioGRID) [PMID 32296183]; KRTAP4-12 (IntAct/BioGRID) [PMID 25416956]; KRTAP4-2 (IntAct/BioGRID) [PMID 25416956]; KRTAP9-2 (IntAct/BioGRID) [PMID 32296183]; LMNA (IntAct) [PMID 32814053]; LZTS2 (IntAct/BioGRID) [PMID 25416956]; MGAT5B (BioGRID) [PMID 32296183]; MTCL2 (IntAct/BioGRID) [PMID 32296183]; MTUS2 (IntAct/BioGRID) [PMID 25416956, 32296183]; NF2 (IntAct) [PMID 32814053]; PECAM1 (IntAct) [PMID 32814053]; RAB5A (IntAct) [PMID 32814053]; RHOU (BioGRID) [PMID 26598620]; SCNM1 (IntAct/BioGRID) [PMID 32296183]; SPRED1 (IntAct) [PMID 32814053]; TEKT4 (IntAct/BioGRID) [PMID 32296183]; TRAF1 (IntAct/BioGRID) [PMID 25416956, 32296183]; TRIM23 (IntAct/BioGRID) [PMID 32296183]; TRIM55 (IntAct/BioGRID) [PMID 31391242]; TRIM63 (IntAct/BioGRID) [PMID 31391242]; TXLNB (IntAct/BioGRID) [PMID 32296183]; VIM (IntAct) [PMID 32814053].
ZNF20 interacts with VWC2L (IntAct/BioGRID) [PMID 32296183]; VWCE (IntAct/BioGRID) [PMID 32296183]; YARS1 (IntAct) [PMID 32814053]; ZNF174 (HPRD) [PMID 10567577]; ZNF417 (IntAct/BioGRID) [PMID 32296183].